# establishment of mitotic spindle orientation

Organism: Homo sapiens
Source: miEAA, miRPathDB GO Biological process mature

microRNAs (1):
hsa-miR-100-5p
